Organism: Homo sapiens
Source: Harmonizome dataset CTD Gene-Chemical Interactions
Set type: chemical
Association: gene-chemical associations by manual literature curation
Measurement: association by literature curation

Genes (13):
- BCL2 (BCL2 apoptosis regulator)
- PRKCA (protein kinase C alpha)
- PRKCE (protein kinase C epsilon)
- DGKZ (diacylglycerol kinase zeta)
- VEGFA (vascular endothelial growth factor A)
- TNFSF4 (TNF superfamily member 4)
- CYP1A2 (cytochrome P450 family 1 subfamily A member 2)
- DGKE (diacylglycerol kinase epsilon)
- PPARG (peroxisome proliferator activated receptor gamma)
- PPARA (peroxisome proliferator activated receptor alpha)
- TRPC6 (transient receptor potential cation channel subfamily C member 6)
- TRPV1 (transient receptor potential cation channel subfamily V member 1)
- EGF (epidermal growth factor)

Gene set: Diglycerides
A glyceride in which any two of the R groups (positions not specified) are acyl groups while the remaining R group can be either H or an alkyl group. (Chemical Entities of Biological Interest Ontology, CHEBI_18035)
Link: http://ctdbase.org/detail.go?type=chem&acc=D004075
